Cell type: Macrophage, Eye
Species: Homo sapiens
Database: CellMarker 2.0
Cell Ontology: CL:0000235
Papers: Growth factors and collagen distribution in vernal keratoconjunctivitis. Investigative ophthalmology & visual science 2000 (PMID 11095612)
Tissue: Eye
Condition: normal

Marker genes (1):
- CD68 (CD68 molecule): experiment (PMID 11095612)
